# TEAD1 (TEA domain transcription factor 1) (part 5 of 7)

Organism: Homo sapiens
Source: GTRD 20.06
Method: at least one ChIP-seq meta-cluster of the factor in the promoter, -1000 to +100 bp from the transcription start site

Bound genes, continued:
PCDHB11, CCM2L, MIR608, GPR37L1, MIR3622B, ENSG00000145979, ZNF865, TECR, ATMIN, MCTS1, TRHDE, BAZ2B, RBL1, GJB3, STARD3, NR1H3, TGFB3, ZMYND15, ENSG00000270419, MYRFL, AC023509.3, EPB41L4B, NAA30, PYGO1, IBA57,
RPL7AP60, MIR4665, CDC6, CALCOCO1, SYNJ1, ENSG00000246575, SCAND3-AS1, GPER1, CHCHD10, ENSG00000234690, ENSG00000283189, NUCKS1, BMF, TTLL6, AL157888.1, RSL24D1, SLC25A17, CEBPB-AS1, HSPA9, HOXB9, ZNF589, SKA3, HKDC1, AC004771.4, ZNF507,
S100A5, HEIH, AC013546.1, MIR4530, ATP6V1A, C5orf15, ENSG00000270866, CWF19L1, EFTUD2, BCL9L, ATPAF1, DTX3L, CFAP58-DT, HSP90AB1, SLC17A2, ENSG00000240875, DPY19L1, GPSM1, MIR6737, SLC22A15, KCNG3, DRD2, ANKHD1-EIF4EBP3, CCNB1, YTHDC1,
ENSG00000230035, ZNF226, ANKRD13D, RND3, AC243829.2, IDH3A, STC2, FKBP10, LYRM1, LACTB2, OLFML3, NICN1, EXT1, ENSG00000257433, SOCS3, FERMT3, LDB1, ENSG00000267526, LPIN1, AF279873.3, RFC3, IKZF4, TACC2, SPC25, TPGS2,
RNA5SP145, AC254629.1, AP003064.1, CFAP418, NUP214, PAK6-AS1, CYS1, ZRANB2-DT, ZNRF3-AS1, CYP21A2, MIF4GD, ARIH1, DUSP2, C1orf21, ETNK2, DCTN6, IGSF9, MUC1, SEL1L3, ENSG00000233263, AL807740.1, ADCY5, AP4S1, AL138686.1, SP2,
IL23A, ENSG00000259579, RNU6-743P, GINM1, NOXA1, BBS2, FBXL8, RHOC, AC145207.7, EVA1B, MYOM2, ENSG00000258989, SMIM13, AIF1, P3H3, PINK1-AS, PRR3, CHCT1, PCYT1A, DYRK1A, NTF3, TRMT10B, ENSG00000259562, RNA5SP222, ENSG00000232791,
AC112219.2, NUDC, MYEF2, ADAMTS16, SMIM36, PCNX4, PTPN14, ENSG00000283201, ACBD4, TRPC6P1, RNU6-520P, ZBTB34, AC123912.1, ZFPM1, ENSG00000221562, INHBE, ZNF438, H3C11, HAUS4, ENSG00000271888, ENSG00000237879, AC018653.3, NSMF, HLA-F-AS1, BTBD2,
AC243773.1, BAIAP3, SH2B3, ENSG00000269693, DTWD1, LINC02166, C19orf47, ENSG00000234494, TRAV12-2, LRRC40, MARCHF2, ENSG00000233858, ENSG00000254732, AL359643.2, AP000842.1, SLC25A34, LACTB, MT1A, TMEM179, AMN, INTU, CCNJ, RIGI, PRELID3BP5, RBMS3,
RAB13, KBTBD7, PDE4D, ANKRD20A11P, ENSG00000260475, ENSG00000231397, ZNF74, CYP1B1, AMMECR1L, PGM2L1, AC093503.1, ADGRF4, AQP7, ENSG00000280607, ENSG00000239911, TPPP3, TBC1D1, HCAR3, AC009088.2, EEF1AKMT1, RAD51C, GOLT1A, IL6ST-DT, RUNX3, BFSP2,
AP002770.1, RNU6-244P, ENSG00000164393, AC064836.3, LINC02331, MIR4448, ASB13, ENSG00000281162, LINC02449, ZDHHC21, STAT6, RBM22, ZFAS1, TMEM54, RRP12, TRIM31, STK40, SPATA32, SLC44A1, HOXA4, MYLIP, MDM4, TFAP4, DYRK1B, RBM48,
ESR1, CAB39L, ISX, IFTAP, ASTE1, ENSG00000228201, ENSG00000226472, RNU6-938P, CRB2, TMED3, TMCC3, RBAK-RBAKDN, KRT15, LOC102546299, LINC01923, USP2-AS1, ENSG00000256843, AL031123.2, ZYX, TC2N, ENSG00000235042, HDAC3, MAGEF1, PHF3, SARS2,
TCP1, BRAF, FAM161A, ALPK1, IDH1, ENSG00000250771, N4BP2L2, SUMF2, CCHCR1, TMEM18-DT, FTH1, AGTR1, HDAC2, CLDN1, YPEL2, RNVU1-14, MYO1E, CPA3, ENSG00000279205, HOXB-AS3, ZNF37A, TESK2, ENSG00000247699, AMANZI, LTBP4,
AFM, HP, ANKRD33BP1, ENPP5, BOD1L1, CRIM1, GSDMC, MPZ, NRDC, SMPD3, AP001267.4, LGALSL, DKK3, HTR7, ENSG00000277413, RPH3A, ENSG00000259573, CRYZL1, MIR4774, LINC01825, CEACAM19, SNORD37, ENSG00000226330, METTL17, YBEY,
KCNJ2, PIK3C2A, INO80B-WBP1, AIFM1, GRB7, LYZL6, PRDM8, PFDN5, MIR3131, HOXB7, C4orf46, DTNB, PTS, STKLD1, AC242426.2, ENSG00000272921, NOL3, PYROXD1, COQ6, TRAV9-2, MYLK, HLA-B, RN7SL153P, PHOSPHO1, CACNA2D1,
ZNF451, SLC19A2, ETV3, IKBKE, LHFPL5, CDKN2B-AS1, GOLGA7B, ENSG00000267059, RN7SKP152, TXNRD1, ENSG00000249673, TTBK2, CST6, ENSG00000253072, SLC24A4, PDCD2L, ENSG00000238279, ARAP1, TIGD1, FOSL2, CEPT1, TMBIM6, IRX4, ENSG00000283411, HSD17B7P2,
RPLP2, CABYR, LOC105372165, FBXL14, HCN3, CERS5, AP2B1, DUSP11, RPSAP62, ENSG00000251569, SURF6, TMEM210, EML3, CIMIP2B, ERGIC1, ANKRD42, EPRS1, ENSG00000258658, SLC4A11, SOX12, WASL, NOC4L, MAPK14, JMJD1C, ENSG00000261147,
GSG1L, OCRL, ENSG00000261431, SHH, LARP4B-DT, IQGAP3, SLC9D1, ENSG00000251311, SNAP23P1, ENSG00000224680, RNU6-874P, ENSG00000232559, SULT1E1, HACL1, FITM2, AC013731.1, AL049775.2, PIH1D1, ANKRA2, PRND, MYO1F, S100A11, LMNB1, IRF7, CCNH,
ATXN2L, MT-ND4, JUNB, MTCL1, RN7SL346P, SCAND1, SERPINA11, CAP2, RITA1, NPAS3, RN7SL2, EDRF1, ENSG00000279489, PDCD5, RAD18, EFNA5, NELL2, IRAG1-AS1, DBIL5P, CCDC89, SLC2A1, ENSG00000230258, ENSG00000248552, BCAR1, CRNKL1,
AC016586.1, ENSG00000249740, COX7C, AAMP, AC135050.5, OTUB2, FRG1-DT, PLPP2, NUFIP2, ENSG00000272645, PPM1H, MIR548AL, ENSG00000262728, MSH2, LINC00664, CYP1B1-AS1, SLC7A13, CDYL, BX284668.6, TLN1, RHOA, COL4A4, ZNF321P, CCND1, PTCD3,
ENSG00000272853, TPK1, ACOT11, RPL21P124, UBE2V1P4, TP53TG5, PCSK1N, IGFBP5, TMEM268, SNORA50A, RNU7-1, AC097639.1, PLOD3, MYBPC2, RPL34, AC005920.1, PJA2, OGDHL, TRIM47, NDUFV2, MTX3, RNF103, CWC27, AC093752.2, ENSG00000225806,
ENSG00000279567, NUDCD1, AC091588.2, BBIP1, AC092447.4, ARID4A, SNORA73A, TMEM150B, AC245014.3, LOC105377134, GPR157, STX16, ENSG00000181741, SLC30A1, DNAJB2, ZFPM2, ENSG00000231980, ZNF316, SULF2, AGBL5-AS1, HYPK, CDH5, VPS13A, AL445645.1, FBXL9P,
ZNF669, AC008115.3, AL646090.1, HIF1A, ZMYND19, SEM1, PEPD, C9orf78, PCOLCE2, PANK3, TRBV30, UBA6-DT, AC015849.2, C3orf80, SNAPC5P1, AC015912.3, POC1B-GALNT4, ENSG00000261553, ZDHHC16, DDX24, MKLN1-AS, FAM186A, COX7A2L, TEX10, ENSG00000226355,
GLRX2, TIMMDC1, MYO6, ENSG00000274269, RBM34, ENSG00000273155, KYAT3, PPP1CB, SNX1, WDHD1, EHHADH, RNF121, SDC1, H2BC17, TMEM158, AC111149.2, RPL24, ENSG00000263809, CILP2, COL4A2, HSDL2, ENSG00000260479, DYNC1H1, FUT5, CCDC127,
PFKFB3-AS1, SLC1A7, MED20, AC005828.4, PHLPP2, ZBED4, PDGFRA, PICSAR, TBL1X, KLHDC2, KRTAP12-2, AC010422.2, ENSG00000273870, PPP1R1B, ENSG00000254002, SLC22A10, PAQR7, MYO1C, ANKRD17, AC009127.1, UCK2, FBXL2, SEC16A, GPRC5C, PEX10,
OSCAR, ENSG00000256987, AP001972.4, TRAPPC9, CCDC39-AS1, PHYH, DHCR7, AC135012.2, MCM3AP, ENSG00000261691, KDM4C, HNRNPF, GGT6, NIP7, MALT1, ISOC1, JMJD6, TMTC1, ZNF235, LOC100506274, NAXD, ENSG00000260209, USP39, MARVELD2, PHKA1,
ENSG00000253535, ZNF318, ENSG00000266527, TTC38, SPECC1, AC118755.1, LOC101927131, MIR130AHG, ENSG00000280571, NFXL1, ENSG00000248925, CDCA7L, ATP10A-DT, AC104506.1, SLC67A1-AS, USF1, AL158211.3, RUVBL1-AS1, ANKRD12, UPF3B, ENSG00000215156, ENSG00000280711, DPEP2NB, DDR2, HASPIN,
AC004832.4, C6orf132, GADD45B, AL020996.1, ISCA2, MRPL24, LONRF3, CLDN14, DTNBP1, AC061975.1, ZNF571-AS1, SLC28A1, CYP4V2, AC016405.1, ZNF687, ENSG00000225832, TMEM186, DNAJB5-DT, RBM19, RPS17P6, ANKRD65, ENSG00000270562, MXRA7, CDK15, CCDC38,
RPL21P18, SLC67A1, RAB28, CDH3, RIPOR1, MYL2, AP001178.1, RNU6-7, FOXG1, ENSG00000217159, PSMD6, TMEM42, HSD17B11, SPEG, ENSG00000280367, PRKAR2A, GBA1, AL135960.1, RASSF8-AS1, MALAT1, CHSY1, TPRKB, ENSG00000279362, RNU5A-8P, SDC2,
GDF9, AC007922.1, SP110, H2BC10, CHST12, TFAM, AHCYL2, NLGN1, AKIP1, LEO1, MAOB, OSGEPL1-AS1, ENSG00000279152, MIR3160-2, AKAP6, ANKRD52, DUSP26, SEMA3C, ENSG00000267750, LINC01770, ENSG00000276805, TEX22, ENSG00000188365, MAPK6, PIM3,
MMP11, MRPS30, ENSG00000256742, AC124067.2, ENSG00000269646, ADAMTSL2, GBE1, ENSG00000258466, AP001267.1, DMAP1, SFTPD, QTRT1, ENSG00000260678, CENPB, LINC00898, ITGB4, SCD, CUL4A, C6, RRM2B, RN7SKP223, MYCL, SLC46A1, GLRA2, AC008277.1,
ENSG00000197670, ENSG00000257155, SYN3, ENSG00000248503, ENSG00000280453, PAQR5, GRK5, SLC68A1, ENSG00000226356, RNA5SP155, ADGRB3, AL138995.1, RCAN3, PNP, DGKI, FAM86FP, ECE1, ENSG00000186301, SLC8A2, DCUN1D3, LOC105374308, SREK1, ENSG00000063587, VWA1, LOC124903670,
PLEKHG3, NDUFB9, AHSG, AC093732.1, ENSG00000254929, ENSG00000259242, ITCH, CKAP4, RDH13, PEX5, LOC105376060, ENSG00000255400, COA5, CRIP1, SLC25A11, BLM, ENSG00000254275, PRKAB1, ZNF670-ZNF695, SEPTIN2, AL160035.1, NCOR1, TUBB8P1, AEBP2, GINS2,
RNF25, TBX3, LAMTOR4, LINC02833, MIR4795, LINC02068, ZNF599, AC004803.1, SNORD110, LRFN4, ENSG00000253702, ENSG00000251778, CEBPZ, LINC02950, PNMT, AL136298.1, ENSG00000255236, AL355490.2, C3orf49, CACNA1G, LOC105371200, TRD-AS1, AL035416.1, SNORA1, ENSG00000180663,
PTK2, PTCD1, TEX30, PCSK9, SLC15A4, C9orf163, CYB561D1, CREBZF, ARL2-SNX15, PRKAR1B, SNORD12C, ARHGAP6, LCN2, ALDH7A1, DANCR, SAMTOR, BMPR2, MIR4258, ENSG00000270954, SLC47A2, AC096536.2, ENSG00000233581, PRRT1B, UFSP2, ANAPC13,
CCNE1, RABGAP1, SRSF11, AP000757.2, TUBA3FP, SLC38A4-AS1, BDH2, TSNAXIP1, NAGPA, ZSWIM8, PRKCG, ENSG00000202260, KCND2, CBLC, IRF2BP1, LIMK2, SLC6A6, COL20A1, ENSG00000229989, TATDN1, PABPC4, TOR2A, ENSG00000279673, TUSC1, AC026470.2,
FGFR1OP2, ABHD12, OSTCP1, ACOT9, KIAA1328, CCDC25, SIPA1L3, ZFP41, EPHB3, USH1G, AL357500.1, ORM1, AC108066.1, ZBTB41, AC027237.4, HHATL, KLHL28, IFT25, AL359711.2, ABCA15P, LOC124903031, SPRR3, LAMA2, ENSG00000249345, NQO2-AS1,
ADRA1A, ERGIC2, CDKL4, CKS1B, LOC100505985, ROR1-AS1, CCR2, PDGFC, ATOSB, PPP1R8, MTO1, CORIN, LOC101928450, FABP1, SHMT2, ENSG00000235689, MIR619, AC005540.1, FAM120AOS, HIST1H3C, ZDHHC22, ENSG00000226580, AP000936.1, PKMP3, PHF2,
SNORD118, SNORD115-6, ENSG00000227573, RBM23, GORAB, TYW1, PDZD7, RNPEPL1, UNC45A, PPP1R26, FAAP100, MAX, USP48, MIGA2, LINC03064, SLC35A5, NR0B2, PBDC1, ENSG00000229539, DISP3, RPS25, TNK1, MMRN1, AC132825.3, MFF,
TEX54, GPM6B, ENSG00000258814, AJ009632.2, HSPE1P27, ENSG00000228330, AC011363.1, G3BP1P1, EXOSC3, ENSG00000280132, KCTD18, CDK18, ABCA2, ENSG00000204003, WDR81, ENSG00000226965, BDH1, ARHGEF3, UNC79, RINT1, RPL36AP41, EMC3, MANEA-DT, SEC22B, LINC01082,
ZBTB7A, MKKS, ENSG00000226987, ENSG00000224458, APOL1, ENSG00000184220, AC004233.2, CCP110, SYT1, AC073283.2, ZNF212, AC013549.3, SNX31, USPL1, GID4, AL031666.3, AC116021.1, ZKSCAN2-DT, AC145285.2, AC121761.2, TRMT10A, ZBTB20-AS5, RPS7, TRAPPC6A, ATP6V0C,
ITPR2, MEX3A, VCL, AC044839.2, LOC100422399, NCS1, ZMYM3, RCC2, FXYD6, AURKB, ASB1, ATAD5, RSPRY1, MIR1289-1, ENSG00000204055, AP003472.2, AP000944.1, ENSG00000213486, AC055811.1, AC138057.1, TRAM2-AS1, HDGFL3, THADA, HNRNPUL2-BSCL2, AC091588.1,
GLI1, SLC7A11, PPP1R13B, LOC100419572, MYO9B, LINC02912, AL583839.1, APOE, BUB1B, SLC9A8, LETM1, AC011005.4, PPFIA3, ZMIZ1, ATP6V1E2, ARID4B, ENSG00000232240, MIR4453HG, GRAMD2A, PDHA1, ENSG00000279473, G3BP2, HMGN2, FOXJ3, AL450306.1,
ZNF20, DACT3-AS1, PSTPIP1, RGS9, ECH1, MX1, ENSG00000273270, ENSG00000281938, SNORD25, KCNC4, PKP4, AC068675.1, TOGARAM1, RN7SK, AL627171.1, APOO, AC135371.1, AL589935.1, CNIH2, RABGEF1, RAPGEF4, FGD3, FHIP1B, NAB2, PIGQ,
RBAKDN, PLB1, AC011466.1, EFCAB13, IQCB1, UBE2E3, SEPTIN9-DT, PLCH2, MIR4307HG, MARVELD1, SEZ6L, TRIM3, SEMA6A-AS1, DNASE1L2, AP000355.1, SNCG, ACADL, KCND1, ITFG2, MIR378C, ANTKMT, GPATCH3, ZNF490, PARAIL, ENSG00000279753,
CNOT6, KBTBD6, LSMEM1, ENSG00000188765, RBMS2, LCN6, TEX9, ITGA7, METAP1D, G6PC3, AL356441.1, AOX2P, FER1L4, PDF, MIR4713HG, NRM, ENSG00000214433, KRT18, SV2B, AC005332.1, ENSG00000226054, ENSG00000271576, LINC02118, RAP1B, SMARCC2,
LOC100419293, ARHGAP5, AC005154.4, FKTN, LOC101930041, GHR, ENSG00000230098, JOSD1, XRCC3, SRSF4, TUBA4A, TRAJ7, USP34-DT, C13orf46, MIR4525, ARNT, RB1CC1, ZNF12, MRPL57, AC018926.1, USP3-AS1, WARS2P1, AL732314.4, FXYD2, AL078587.1,
PRR36, MIR4520-2, RAD51D, RN7SL132P, LRRC23, LOC102723324, RFC4, TDP2, ENSG00000267751, TXNDC12, OTOP3, TCEANC, AC018761.2, TMPO-AS1, RPL13P5, RNU7-35P, AC022154.1, AGPS-DT, AJAP1, VSIG10L, LY6S-AS1, ZMYM6, FLOT1, CD200, EIF2S3,
CFAP68, NOMO3, SVOP, ABCD3, TRIM6-TRIM34, PROSER2-AS1, ENSG00000199927, CCSER2, FANCD2OS, LINC01348, INKA1, GRHPR, HNRNPCP3, HIRIP3, TENT5C-DT, CISH, SLC38A2, IL40, HIVEP2, DNAJC21, ZNF200, ENSG00000283253, BLVRA, PYM1, MAN2C1,
SMIM31, AL021578.1, TPD52L2, HDAC7, ENSG00000232104, LHX4, MIR3199-2, ENSG00000275386, PHF7, SS18, ENSG00000255339, PEX5L, ZC3H11A, AC134349.1, NAP1L4, RAD51, MAP3K7, MIR4773-1, H4C2, CHRM1-AS1, COL27A1, H3C9P, BATF3, MSH6, PATL2,
AL139286.2, TMEM64, DDX41, AL139142.1, SLC14A1, ENSG00000234636, CXXC5, AC092431.1, S100A16, OTUD5, ALOXE3, AC007953.1, ENSG00000254860, NDOR1, ZNF540, ITGA9, STAT5B, ILF2, SLC2A9-AS1, ENSG00000279275, AC106028.2, APOA5, ENSG00000206417, ENSG00000278922, ENSG00000259784,
IFT22, TRIM2, ATF5, MKRN2OS, TIRAP-AS1, ACSL6-AS1, SERINC3, KAZALD1, KIAA1217, NGEF, FAM193B, AL391069.3, ENSG00000255439, ALDH1A3-AS1, COMT, ELP3, TPI1P2, MRPL30, GOLIM4, RNU6-89P, SPAG8, FPGS, KRT18P57, ITIH3, RAD21-AS1,
IDO1, ZNF625, ENSG00000223935, AL355497.2, TMEFF2, RASSF3, SP140L, WDR70, RNU6-1220P, TNFSF12-TNFSF13, ING3, WHRN, GOT2, ZSCAN25, H1-4, Z98752.4, CWC25, SOX14, PSTK, AC135178.4, GLB1L, AL022323.2, TYW5, MATN2, ENSG00000223503,
RPL22L1, AC012645.4, AL139424.1, FOXJ2, ZNF396, NDRG3, HSP90B1, WWP1, CADPS2, POU3F1, SAA1, SLC25A25, FO704657.1, ENSG00000228175, MRPS18A, MIR210HG, PPM1A, SMAD1, SKIC3, MGLL, JTB-DT, DLGAP2, CASP8AP2, LINC01287, ANKRD39,
RN7SKP34, CNOT11, EEF1D, PIK3C3, ENSG00000258653, PRDX3P3, RPL19, PSMD13, FAM168B, COX7B, FAU, EIF1B, AGPAT4-IT1, NDC1, ENSG00000275406, ENSG00000237021, COL7A1, ENSG00000215154, AL136131.2, LCMT1, ENSG00000279421, XPC, GNAI1, C20orf96, EOLA1-DT,
EYS, ENSG00000270507, ANTXRL, CRAT, MIR4799, PLEKHF1, NUDT9, EIF2AK3-DT, AC005180.1, TTLL5, ENSG00000260233, PTPRU, GPR160, RBM6, AC003965.2, ENSG00000204060, LOC101927608, LINC01823, CALR3, ABCA5, LINC01285, SPRED3, NDRG4, ATP6AP1, ZHX1-C8orf76,
MALT1-AS1, TRIM68, POLR3E, TRAV2, AC099524.1, MT-TV, ACSF2, BRMS1, CUEDC1, ZNF260, LINC02026, HTR5A, MYO18A, TTC14, CENPW, ENSG00000205579, ERC2, GTF3C4, S100A9, CSRNP3, RPL23AP42, FBH1, FOXN2, C7orf25, HSD52,
FBXO34-AS1, UTP14A, LINC01179, LOC124900886, CFAP251, ENSG00000283635, ACTN4, FURIN, MED8, CPNE8, MECP2, ZNF221, PTDSS2, TDG, TCAM1P, MFSD6, C1orf174, WFDC3, GALNT4, NDUFB5, ENSG00000265342, REEP1, ENSG00000228350, APLF, RNU1-105P,
SH3BP5, UGP2, LOC100419046, LRRC8C-DT, MIR762HG, KCNF1, LYPD1, STAT2, GRIP2, MTERF2, AMY2B, CKLF-CMTM1, RPP38, SYNM, XKR4-AS1, NDE1, SYNPO, LINC01502, NUTM2A-AS1, SNX19, PFDN4, KDM1A, ENSG00000274760, RPL7L1, ENSG00000283251,
AC010973.2, MDC1, SNRPE, ZNF548, ENSG00000271880, CCT7P2, AC107884.2, ABCC4, TTI1, MST1, SMO, EFNB1, KMT2B, COX10, TUBB4B, TSGA10, SRP19, HACD3, MTCO1P40, ENSG00000271581, ENSG00000149557, MIR4675, PICART1, SHROOM3, SLC26A11,
GLUD1, ENSG00000283352, ATM, SPAG9, IRGQ, SGCA, MLH3, ENSG00000237517, NPHS1, LIAT1, RAMP1, PLEKHM1, AC009133.4, ENSG00000275161, RNVU1-24, NUDT2, ZNF503-AS1, ATIC, ST13, TMEM126B, MPPED1, CLDN23, AP006287.2, LNX1, CAMK2N1,
TKFC, ENSG00000237854, LINC01143, PLA2G4E-AS1, ENSG00000249333, RNU6-263P, CEP350, ENSG00000253991, PPP1R3D, SEC14L1, LPGAT1, ENSG00000267147, ZBTB48, ZNF672, MT-TL1, ENSG00000230438, UQCC5, TAB3, POM121, LPGAT1-AS1, XXYLT1, HM13, ALDH1B1, KANSL1L, AC253536.3,
POMGNT1, ENSG00000271340, PFDN6, CYGB, GMFG, ARHGAP29-AS1, AC009812.1, TTC21B, GRIK1-AS3, ENSG00000226652, IKZF5, HOXC13, FUCA1, ENSG00000238164, RTBDN-AS1, GREM1-AS1, LINC01483, ELMO2, ENSG00000253460, CNOT3, ENSG00000253618, ENSG00000137843, C8orf34, CELF3, ZNF528-AS1,
C14orf119, ELK3, ZNF185, PRKAG2-AS2, STRA6, LITAFD, SRGAP1, DNAJA4-DT, SLC25A24, TANGO6, CASP8, TMEM140, FAM86KP, ENSG00000267598, C1orf53, AC074031.1, TOR1A, SERPINA3, SBF2, SNX14, FOLR1, AL136985.2, BPNT2, SHKBP1, AL137071.1,
NR2F2, SARAF, PASK, RN7SKP192, ENSG00000218672, HSPA4L, ENSG00000234614, SRP54, GRAMD1C, SOX13, MFAP2, STX8, ACAP1, DCAF12, ANKRD37, RELL1, ENSG00000234927, TCP11, VPS50, RNA5SP496, GNA15-DT, SZT2, DHRS12, MIR152, PPP2R5C,
ENSG00000283234, GALT, RBM11P1, CHTF18, LINC01750, TPMT, ZNF155, MPDU1, MPC1, KIAA0319L, CLMN, BOLA3-DT, TSPAN7, ZNF207, SENP6, AC020978.7, AC105275.2, NUDT19, RNU6-560P, LOC105369908, FA2H, TRIP4, ANAPC5, PALM3, BMP6,
ZBTB49, CYP2U1-AS1, AP001437.1, GALNT6, ARHGEF10, MSC-AS1, STYK1, MIR3189, ENSG00000280050, PRR7, LINC02902, ENSG00000278991, SLC9A5, PLOD2, GPALPP1, LINC02023, LAMA4, LEAP2, NEAT1, ENSG00000247324, ENSG00000224366, TTC36-AS1, GCKR, WDR45B, ALG2,
TRAV36DV7, CWC22, AC102941.1, CMTR1, RPL7A, PIGC, ZCCHC8, ENSG00000255121, SCAMP2, LOC124904695, CD163L1, LINC02980, PRR15L, AC144831.1, ENSG00000247844, PKD1, NDC80, AC132872.2, PACS1, PART1, LOC100506937, ENSG00000271573, RPS6KB2, CHCHD2, KMT2E,
LBX2, DENND6A-DT, CYP51A1-AS1, AP1S2, UFD1-AS1, TNFRSF1A, ZMAT2, KLC2, AC078929.1, LOC105371789, SLC38A11, LOC100505774, MSI2-AS1, AKAP3, MIR375, ENSG00000233275, NOPCHAP1, CCT6B, HCCAT5, PUS3, NAPRT, BMAL2, CFHR4, STK33, GREP1,
ENSG00000244065, CHRNA1, IGFALS, RTN2, ENSG00000262879, EPHB6, PSME2, E2F4, SORCS3-AS1, FBF1, SNORD93, ENSG00000250622, TMEM143, PLCXD1, PNPLA3, RN7SL299P, PTPN9, NMNAT1, GPAT3, ZNF43, UBXN2B, SLC39A7, CLIC4, MIR222, CSE1L-DT,
MAP2K2, EVPLL, TGS1, RNU6-711P, CCNB2, ENSG00000235021, HMOX2, CMPK2, ENSG00000232807, ZNF729, ENSG00000254762, ODC1, TSC1, ENSG00000256721, ENSG00000248668, HLA-C, AC026367.2, STMN1, ENSG00000265031, AC012306.2, ENSG00000282682, ENOPH1, VPS13B-DT, RNY4, USP32,
TRMT61B, SGTA, PCSK1, NXT2, KDM8, SLCO4A1-AS1, TLE2, CCDC57, MED28, LOC400627, MXD1, LINC01932, ZNF619, SNORD43, CDH13-AS2, TIPE3, TRPM6, VCP, TTC28-AS1, GON7, VEGFA, AL133297.1, IFT122, LINC02287, ATP6V0E2,
PLEKHD1, EIF3L, WDR89, AC007527.1, ENSG00000241990, POLH, SNX11, GNPDA2, OGDH, PROC, LEPROTL1, AL022157.1, ENSG00000272969, ARHGEF12, POMK, ETV1, ENSG00000270761, MCM2, IFT140, GIPR, UBE2Q2P2, COPB2-DT, ZNF610, ENSG00000248993, RCN1,
USP27X-DT, LINC01393, USP12, UBE4B, LOC124907725, SNORD83B, IBTK, TUT1, ZKSCAN5, B3GALT9, BMPER, AC083900.1, DAZAP1, ACTR3, ENSG00000270612, ENSG00000228340, ITGA6, KLHDC4, CENPE, CRB1, TNKS2, CHMP2A, SFSWAP, ENSG00000242791, TPCN2,
ZBED2, GPR107, SMPD4BP, TTC39C, DNASE1L3, ENSG00000251374, OSBPL3, ENSG00000242147, ENSG00000225216, AC023137.1, CASZ1, ALDOC, INPP4B, PLIN3, NRP1, LOC124904634, USO1, GAPDHP22, AL138831.1, AC091820.2, ENSG00000226200, SLC26A1, PKLR, AP4B1, LINC02991,
GLS2, ZNF562, HDAC9, SRM, ACAA1, MACROD2, AKAP11, BIVM, RN7SL688P, SGMS2, MED11, AL358613.2, CEP57L1, MCM8, MYH14, WBP11, ZNF317, CCDC92B, RNU4-41P, TAMALIN, DALRD3, INF2, SLC16A6, RNASE7, SAXO6,
NLRP14, PTPN2, AC027243.1, CPED1, MIR5188, SMN2, RCBTB1, ZDHHC7, ENSG00000261029, RNU6-563P, ENSG00000277188, AC012065.1, ENSG00000221857, RPL9P27, C2CD4D, CBLN2, DNTTIP1, ADGRG3, SNRNP70, AL133396.2, TMC6, AC010997.5, FGD5, ENSG00000273596, TSHZ2,
SRF, TUFM, YAP1, AC008897.2, TMEM267, TANC1, MAPK9-DT, AL157392.5, FREY1, ENSG00000197912, AC118553.1, GJA5, ZNF335, MIR193BHG, LOC100128293, RPL21P40, HAGHL, SND1, GTF2A1, RAB40C, ENSG00000279641, IKBKG, PAFAH1B1, ENSG00000141979, SGMS1,
LINC01884, RPL4, ADAMTSL3, BFSP2-AS1, ENSG00000197376, ENSG00000214900, HRH3, CXCR4, PLD2, LINC01748, CCS, ATP2C1, AC006441.1, KLHL41, DEF6, ENSG00000258591, SLC75A1, NAV1, SAMD8, RNF103-CHMP3, SEC62, GAPVD1, KCNIP2, CD37, TRIM50,
MCCC2, VPS26B, KRTAP4-5, DGKE, ERCC5, AC010735.2, EDIL3-DT, KANK4, TNFRSF8, PRPF40A, FUOM, NEPRO-AS1, CAMK2G, F12, ENSG00000254854, ENSG00000215006, APBB1, GFM2, ZHX1, ENSG00000261487, FAXC, PRLHR, LINS1, AC092810.3, TASOR2,
RNASEH1, ENSG00000279361, TP53TG1, TOMM22, RLIM, RNF220, SLC67A2, LINC01270, LOC101929657, METTL8, AC016738.1, SNRPG, TFR2, LIFR, ENSG00000271714, ANAPC11, ERBB2, AC022498.1, SFXN5, EEF1A1P35, RNU6-40P, ARHGAP12, TOM1L2, VWA3A, BCDIN3D-AS1,
BACH2, ATP1A1-AS1, MTMR9, IER5, CGN, ENSG00000253133, NAPA, ENSG00000266929, ZNF444, NEMP1, CALHM6, ZNF76, CTXN2, PBLD, UCHL5, VEGFD, HUS1, NAT8, ZBTB25, SLC25A23, USP38, LOC124900436, MTFP1, HNRNPA0, H2AJ,
SNRPD1, LGR4-AS1, AC105345.1, C5orf58, TUBB2B, RPLP0P2, SAP18, LOC100419318, TMEM253, KRIT1, GTF2IRD1, C12orf76, STING1, LINC02280, ASNSD1, YY1, APLP2, CUEDC2, FAM13C, GPR35, TRGV7, RAET1E, SKIDA1, AC022146.2, LOC101928557,
HELLS, TRPM2, ZNF320, VN2R10P, CEP20, ENSG00000260285, OSBPL11, ENSG00000226944, AC097532.2, G6PD, NLN, LLPH-DT, LINC02043, MIR194-1, ADH6, UBXN8, TMEM30A-DT, AC034102.7, SH2D5, TAF13P2, HIGD1A, TTC23, CCDC43, IPO9-AS1, LINC02304,
PSAT1, SCFD1, ZNF688, ENSG00000248288, RNF144B, NDUFB2, AL355994.3, GAPDH, PRR5L, PIP5K1B, ENO3, PNPLA4, RCC1L, ENSG00000244167, RAP1GAP, ARAF, MIR4439, ZZZ3, MACIR, CYCS, IKZF3, PRMT2, COX7A2, ENSG00000224367, ENSG00000258251,
ENSG00000249312, ZC3H14, MRPL40, ESYT3, PDIA3, C19orf73, LOC101928965, TCTN3, IRF3, MOAP1, TATDN3, CCDC51, MBL1P, AL162724.1, ANAPC10, EFHC1, AC096649.1, PYY, ENSG00000283376, SEPHS1, PAICS, SLC3A2, ST3GAL6, LCAT, AC091544.7,
HARBI1, PEX1, MAL2, LINC02154, AL121987.1, NEDD4, VAMP3, ENSG00000266048, UBP1, LRRC42, ENSG00000237490, ZKSCAN7P1, SF3B4, ILRUN-AS1, EXPH5, IQCF5, MIR3668, LCE2A, ENSG00000279744, NELFE, ABHD10, ENSG00000283233, FAM114A2, LINC02288, AL451042.1,
SLC1A3-AS1, PPFIBP1, YIF1A, PLEKHH2, DLEU1-AS1, BX539320.1, PDS5B, FLRT2, B3GNT5, ENSG00000258748, HSPBP1, COL16A1, ENSG00000261606, ENSG00000230555, PSMC1, CLEC2A, AC008663.1, GALR2, FCRL5, RPS15, FAHD1, AGAP2-AS1, EXOSC10, LINC00616, MTND4LP24,
JMJD1C-AS1, ABCC8, AC091271.1, SHARPIN, MIR5707, ORMDL2, MAFG, COX7CP3, DDX21, LINC00609, ENSG00000251131, SNRPF, STAT4-AS1, CEP15, PDE4DIPP6, TAF1, SNTG1, NUDT1, ENSG00000275372, ENSG00000254197, ENSG00000259155, ENSG00000259020, CASTOR1, MAF1, CAPN1-AS1,
LGALS3, ENSG00000283228, RNA5SP429, CASKIN1, SCYL3, UNC50, SPATA41, LOC105373418, RAD50, MINDY4, DNMT3A, ENSG00000227671, TYW2, ENSG00000253653, BCAM, ENSG00000280161, MT1X, MIR762, SUGP1, RPL31P25, ENSG00000280040, HYAL2, RBM27, AL136982.7, PDCD7,
AC024909.1, PIGL, SOCS3-DT, BIN3, RNU6-450P, ANKLE2, NDUFA2, CPS1-IT1, LINC02563, CDK7, HMGB1P50, ZNF324B, THY1, ITPRID1, RN7SL496P, RNU6-1272P, RNU6-1291P, CPNE9, SLIRP, SGK1, C1orf185, MID2, NMNAT2, RDX, MED14,
RPL36A, LOLI1, AC134043.2, PRDM5, USP6NL, HLA-DOA, KLK6, LINC02840, SNTA1, MLLT10, PAK1, KIAA1143, SNRPD3, TMA16, CD300LG, TMEM44, ZNHIT1, ZFPL1, ABHD8, ARL6IP5, PITPNB, CTSZ, ENSG00000270604, ZNF654, TRPV3,
NHLRC2, FGD6, CFAP184, ADRA1D, IL18R1, FAN1, PDXDC2P-NPIPB14P, E4F1, GET4, TMEM191A, FBN3, RHBDD3, ZNF697, SNORA57, ENSG00000267395, DOC2B, RN7SL45P, AL121906.2, ENSG00000273046, ZBTB26, APOBEC3B, ENSG00000282804, UBASH3B, CD69, AP5B1,
ALG11, EFCAB6-DT, ENSG00000274430, RN7SL832P, AC079790.1, CANT1, AUTS2, AC090527.3, IL20, CYP11A1, ENSG00000272259, C1RL-AS1, AP1S3, AC034195.1, ENSG00000225807, MIR1251, LOC124904478, ENSG00000217801, LOC124904544, NADSYN1, SCDAL, ENSG00000275294, TSLIG2, EDIL3, SCNN1G,
HK2-DT, STIP1, DPY19L3, RNU6-1248P, LINC02593, CPVL, STIM2-AS1, RWDD2B, TMCC1-DT, CAPZA1, ENSG00000257539, RNVU1-34, TAF4B, AC016722.3, ENSG00000280987, SLC35D4, NFS1, ZMIZ2, SEC13, KIFAP3, RO60, EBAG9, C8G, HSPB8, CHD1L,
LINC01833, FTX, CST9, DDAH2, GPR17, IRX4-DT, DSCAM, ARPC1B, H4C12, SLC13A4, ENSG00000266824, TCF19, RUSC1-AS1, KCNN2, PRDM16, PGM2, RPL18A, TNFSF4, STARD4, RN7SL636P, AC009779.5, ZNF764, ZNF225, ENSG00000255207, AC092127.1,
THBS4, ENSG00000271543, AC138207.4, MOSPD3, AL358933.1, AC004233.1, ABLIM2, GNPTAB, TTC17, ABCA17P, NIPSNAP1, PAXIP1, RNA5SP206, UBR5, PTP4A3, SEPTIN11, RNU6-821P, UBE2D2, GIN1, CRYZL2P-SEC16B, SLC44A2, TMCO4, AF107885.2, RIOK3, WBP2,
ANKRD1, HHIP, DCUN1D2, GPR39, BEND7, PLXNB3, THAP7-AS1, RBM12, SPC24, ENSG00000224078, FAM86C2P, FUT1, PPP2R3A, CEBPZOS, SFT2D1, ENSG00000237637, LOXL3, HMBOX1, ENSG00000231369, DPCD, TRIM17, RABGGTA, TSG101, CTSL, ENSG00000279879,
GNAT3, SLC11A2, ENSG00000244061, ESRRA, U2SURP, BCAS4, AC011815.1, NUP205, RN7SKP175, LRR1, MAT2B, CATSPERB, CCDC181, HPN, STRAP, AL589843.1, ANKRD11-AS2, RABL2B, LRPPRC, RAP2A, ENSG00000111850, RFXANK, ASXL2, LHFPL3-AS1, CAPNS1,
LST1, SCAMP1-AS1, HEMK2, ENSG00000254064, EPDR1, AC004825.2, RN7SKP13, ENSG00000258711, PIKFYVE, ENSG00000269755, UPK3B, ENOSF1, ZNF503-AS2, RAB8B, LOC124904048, PFKL, C2, IL1RAP, RNU2-35P, TIMM50, NDUFS2, AP4M1, AC016737.2, AC006299.1, RNU7-175P,
AC010654.1, TMEM107, BTN2A1, GPATCH2, DDB2, CHRNB2, LPCAT1, LRP2, CALM2, CCNE2, LOC107986281, PIGO-AS1, AC109309.1, UBE2L5, KIAA1549, ABT1, TMEM218, LOC124902453, RFKP2, MIR378D2HG, PRKCQ-AS1, GNAS, MSMP, ENSG00000229101, SSPN,
SCN5A, TEX38, GINS3, HNRNPUL1, ZNG1E, AC092155.1, AL731577.1, AC127002.2, METTL1, AL645941.1, LOC100652967, VTRNA1-2, MIR4681, CPSF3, SUGT1P4-STRA6LP, TBP, ENSG00000233098, ATOX1, RBP4, MAGED2, RWDD2A, TEX19, KNSTRN, CCNT2, OR4K2,
CLBA1, FLG-AS1, PROSER1, AC087500.2, ALDH5A1, ZDHHC8BP, ERMAP, KCNJ5-AS1, PCNA, LINC01227, LOC124900270, SETD6, ADCK5, SH3TC2-DT, BATF, TARS2, GNL3, SEMA3A, PSMC2, ZNF566, ENSG00000275395, CCDC183, ZDHHC18, RNVU1-27, TIMM29,
SORBS2, EMP3, AC074327.1, ENSG00000258655, ENSG00000229749, AC100791.3, ENSG00000256100, VWF, ENSG00000235214, ENSG00000258677, RTKN, POLR1HASP, ENSG00000267778, TF, DOCK7, AC243967.3, RNVU1-21, ENSG00000272086, MYO15A, NDUFS5, ENSG00000267332, AC138932.2, ZNF833P, MOV10, SPAG5,
ENSG00000231207, MARCHF6-DT, C1QBP, PCID2, LSM12, NKIRAS1, ARFIP1, CYB561D2, ENSG00000255872, DNAJC17, DHRS1, C22orf23, TMOD3, LOC124900534, MEIOB, DDX19B, KHDRBS1, ENSG00000229862, COX4I1, AP005482.2, AL050320.1, CHRNA6, ENSG00000274934, SULT6B1, CHM,
NBPF11, AC098934.4, FZD1, AL122034.1, TOP1MT, ENSG00000238344, RPL9P24, NALF2, ENSG00000263020, CPE, CCL15, SPRTN, ZNF473, HDAC11, MIR587, DNAJB4, RAB3C, SUPV3L1, CLN5, LINC01947, RBM27-POU4F3, VAPA, TBC1D8B, GJC1, CACNG8,
FUT3, ZNF70, RBM3, PPARGC1A, CDCA7, CYP27A1, AQP5-AS1, ENSG00000272104, KCTD3, ENSG00000239569, PER1, AC104653.2, HDAC8, CENPA, ST7L, BUD23, DCBLD1, AL133346.1, PRCP, ENSG00000238221, FANCD2, HDAC5, PLEKHS1, SLC25A20, GSKIP,
CDH12, ENSG00000259581, NUP107, ZNF418, ST3GAL4, ANP32E, RN7SL418P, KLKB1, CD81, ENSG00000241057, SCYL1, CRYBG2, CCNG1, ENSG00000227766, NAMPT, KDM2A, CCDC196, CYB5R1, GOLGA4, STT3A-AS1, CATSPERD, MIRLET7I, PHLDA1, TK1, AL121906.1,
CKAP2L, GSAP, CCDC24, ENSG00000261522, MIR153-1, HOMER3, ALDH1A2, ENSG00000258773, ENSG00000278993, SMARCC1, SNX15, SPHK1, DEPTOR, OSBPL6, TM7SF2, IPO11, LIPT1, CT75, CLASP1, RABL3, DNAAF11, TSC22D1, TFRC, PDIK1L, AL135818.2,
CLK1, MRGPRX2, NBPF3, RNA5SP480, ZSCAN4, ENSG00000218574, ABHD17C, ENSG00000229652, CNIH1, RBM8A, MIR3945HG, ENSG00000234323, SNRNP27, FOSL1, SHISA8, MIR5087, ENSG00000247373, ANO10, MIR638, MRPL50, KPNB1-DT, ZNF445, ENSG00000280254, SLC39A14, PIWIL4,
ENSG00000279613, ENSG00000279815, TMEM8B, RNU6-1177P, SYPL1, ISY1, UTS2, MIR3913-1, DERA, ENSG00000249846, AL355803.1, ATAD3C, ENSG00000275146, TRAM2, APIP, TRIP13, PDK4, ENSG00000280284, CORO1B, ZNF354B, LPXN, SMAD4, ENSG00000223866, NPM2, ENSG00000256913,
ANKRD13C, KCNH5, SCML1, BMX, ENSG00000266933, TSGA10IP, PDE6D, CLEC10A, HMCES, AL049794.2, PNPLA7, AC010997.3, CDC42EP1, EPHA4, MOK, ARCN1, EMP1, P4HA1, PTPRJ, ENSG00000180385, ENSG00000253196, GALNTL6, ENSG00000249494, ENSG00000265262, AC003991.1
